microRNA set: Cocaine-Related Disorders
Species: Homo sapiens
Database: miEAA, MNDR precursor

microRNAs (12):
hsa-mir-1184-1 hsa-mir-124-2 hsa-mir-124-3 hsa-mir-151a hsa-mir-1972-1 hsa-mir-203a hsa-mir-371a hsa-mir-451a hsa-mir-486-1 hsa-mir-509-1 hsa-mir-663a hsa-mir-664a
